Organism: Mus musculus
Source: Alliance of Genome Resources curated wild-type expression
Aspect: anatomical structure

Genes expressed here (49):
- Nnat (neuronatin): (TS20, immunohistochemistry) PMID:28038958
- Foxe3 (forkhead box E3): (TS20, immunohistochemistry) PMID:20413611; (TS20, RNA in situ) PMID:22002806
- Ano3 (anoctamin 3): (TS20, RNA in situ) PMID:19059364
- Palm (paralemmin): (TS20, immunohistochemistry) PMID:15969763
- Smarcad1 (SNF2 related chromatin remodeling ATPase with DExD box 1): (TS20, knock-in reporter) PMID:1489724; (TS20, RNA in situ) PMID:1489724
- Pdia2 (protein disulfide isomerase associated 2): (TS20, immunohistochemistry) PMID:21044701
- Aldh1a1 (aldehyde dehydrogenase family 1, subfamily A1): (TS20, RNA in situ) PMID:11744377
- Wnt5a (WNT family member 5A): (TS20, RNA in situ) PMID:15053977
- Mfn2 (mitofusin 2): (TS19, RNA in situ) PMID:29367651; (TS20, RNA in situ) PMID:29367651
- Mafa (MAF bZIP transcription factor A): (TS20, immunohistochemistry) PMID:19624757
- Bsg (basigin): (TS20, immunohistochemistry) PMID:15037112
- Rap1a (Rap1a member of RAS oncogene family): (TS19, immunohistochemistry) PMID:26212757
- Nedd1 (neural precursor cell expressed, developmentally down-regulated gene 1): (TS19, immunohistochemistry) PMID:18239929
- Mkx (mohawk homeobox): (TS20, RNA in situ) PMID:16824806
- Pals1 (protein associated with LIN7 1, MAGUK family member): (TS20, immunohistochemistry) PMID:25636444
- Aimp1 (aminoacyl tRNA synthetase complex-interacting multifunctional protein 1): (TS19, RNA in situ) PMID:9770485
- Limk1 (LIM domain kinase 1): (TS20, immunohistochemistry) PMID:21167960
- Sp1 (trans-acting transcription factor 1): (TS20, RNA in situ) PMID:16249485; (TS20, immunohistochemistry) PMID:16249485
- Pitx3 (paired-like homeodomain transcription factor 3): (TS20, immunohistochemistry) PMID:30991053; (TS19, immunohistochemistry) PMID:24307298; 1 more
- Tubg1 (tubulin, gamma 1): (TS19, immunohistochemistry) PMID:18239929
- Ano10 (anoctamin 10): (TS20, RNA in situ) PMID:19059364
- Capn10 (calpain 10): (TS19, immunohistochemistry) PMID:12634108
- Mafg (Maf bZIP transcription factor G): (TS19, RNA in situ) PMID:36092713; (TS20, RNA in situ) PMID:36092713
- Tubg2 (tubulin, gamma 2): (TS19, immunohistochemistry) PMID:18239929
- Maf (MAF bZIP transcription factor): (TS19, RNA in situ) PMID:10383433; (TS20, immunohistochemistry) PMID:19624757
- Gba1 (glucosylceramidase beta 1): (TS20, RNA in situ) PMID:11749048
- Tfap2a (transcription factor AP-2, alpha): (TS20, immunohistochemistry) PMID:30991053; (TS19, immunohistochemistry) PMID:30991053
- Rap1b (RAS related protein 1b): (TS19, immunohistochemistry) PMID:26212757
- Wnt8b (WNT family member 8B): (TS20, RNA in situ) PMID:15053977
- Sil1 (SIL1 nucleotide exchange factor): (TS20, immunohistochemistry) PMID:16282978
- Hes3 (hes family bHLH transcription factor 3): (TS20, RNA in situ) PMID:9152013
- Wnt7a (WNT family member 7A): (TS20, RNA in situ) PMID:15053977
- Adamts9 (ADAM metallopeptidase with thrombospondin type 1 motif 9): (TS20, RNA in situ) PMID:27687499
- Taf10 (TATA-box binding protein associated factor 10): (TS20, RNA in situ) PMID:12773572
- Sgo1 (shugoshin 1): (TS20, knock-in reporter) PMID:28465207
- Cdh1 (cadherin 1): (TS20, immunohistochemistry) PMID:36092713; (TS20, immunohistochemistry) PMID:19007884; 2 more
- Pcdh15 (protocadherin 15): (TS20, RNA in situ) PMID:11429292
- Hspa5 (heat shock protein family A (Hsp70) member 5): (TS20, immunohistochemistry) PMID:16282978; (TS20, immunohistochemistry) PMID:21044701
- Mafb (MAF bZIP transcription factor B): (TS20, immunohistochemistry) PMID:19624757
- Nhs (NHS actin remodeling regulator): (TS20, immunohistochemistry) PMID:19447104
- Patj (PATJ, crumbs cell polarity complex component): (TS20, immunohistochemistry) PMID:25636444
- Xbp1 (X-box binding protein 1): (TS20, immunohistochemistry) PMID:21044701
- Wnt5b (WNT family member 5B): (TS20, RNA in situ) PMID:15053977
- Wnt7b (WNT family member 7B): (TS20, RNA in situ) PMID:15053977
- Wnt8a (WNT family member 8A): (TS20, RNA in situ) PMID:15053977
- Slc16a1 (solute carrier family 16 (monocarboxylic acid transporters), member 1): (TS20, immunohistochemistry) PMID:15037112
- Gask1b (golgi associated kinase 1B): (TS20, RNA in situ) PMID:18956345
- Edn1 (endothelin 1): (TS19, RNA in situ) PMID:8575440; (TS20, RNA in situ) PMID:8575440
- Nes (nestin): (TS20, immunohistochemistry) PMID:10842089

Further genes annotated to more specific terms (26):
Bmpr2, Cdkn1c, Cnn3, Cradd, Ctsb, Fzd7, Gad1, Gad2, Gja1, Hes5, Jag1, Map3k5, Pax6, Pcna, Sfrp2, Sipa1l3, Smad1, Smad5, Smad9, Sox1, Sumo1, Sumo2, Sumo3, Thbs1, Tlr7,
Tube1

Structure: lens vesicle epithelium
Identifier: EMAPA:17165
Parent terms: is a eye epithelium; part of lens vesicle
Child terms with annotated genes: lens vesicle anterior epithelium (22); lens vesicle equatorial epithelium (6); lens vesicle posterior epithelium (13)
